Organism: Mus musculus
Source: MSigDB 2026.2.Mm, Mammalian Phenotype Ontology

Members (110):
a Adipor1 Adra1b Akr1b7 Alkbh7 Alms1 Alox5 Angptl6 Ankrd26 Apmap Apoc3 Bbs1 Bbs10 Bbs12 Bbs2 Bbs4 Brd2 Brs3 C1qtnf9 Ccdc80 Ccl2 Cd36 Cdkal1 Ceacam2 Clock
Cpe Crebbp Csf2 Ctf1 Cyp19a1 Drd3 Esr1 Fabp2 Ffar4 Fgf21 Fto Ghr Gnas Gpr26 Gpr45 Gpr61 Gt(ROSA)26Sor Gucy2c Hdc Helz2 Hint2 Hrh1 Hrh3 Htr2c Il11
Il1r1 Irs2 Kdm3a Khk Lep Lepr Lif Lnpep Lztfl1 Mc3r Mc4r Mkks Mrap2 Ncoa1 Ncoa3 Neil1 Nmu Nos3 Npbwr1 Npffr2 Npy1r Npy5r Ntrk2 Nucks1 Oma1
Osmr Otp Pcsk1 Pik3c2a Pik3ca Plaat1 Plekhn1 Plin1 Plscr3 Pnpla2 Pomc Pparg Ppp1r3c Prdx5 Prep Prlh Prlhr Prox1 Ptcd1 Ptgs2 Pyy Rai1 Sat1 Selenom Selenov
Serpina12 Sim1 Snap25 Sqstm1 Sstr5 Steap4 Thra Ubb Wdtc1 Zeb1

Set: MP_INCREASED_CIRCULATING_LEPTIN_LEVEL
greater than the normal blood concentration of the peptide hormone secreted by white adipocytes and believed to regulate food intake and energy balance
Exact source: MP:0005669
